Corpus callosum agenesis-abnormal genitalia syndrome ORPHA:2508
Homo sapiens, Enrichr library Orphanet Augmented 2021

Set type: genes associated with a disease
Resource: http://www.orphadata.org/

Genes (101):
ABCC8, ACTL6B, ADGRA1, AMER2, ANKS1B, APLP1, AQP4, ARFGEF3, ARNT2, ARX, ASCL1, ASPNAT, BRINP2, CACNG1, CACNG4, CADM2, CAMK2A, CAMK2B, CASKIN1, CDH22, CDK5R2, CELF3, CELF4, CELF5, CERS1,
CFAP90, CHRM1, CPLX2, CSPG5, DPYSL5, DUSP26, EEF1A2, EFR3B, ELAVL3, EPHA10, ERBB4, FAM181A, FOXG1, FUT9, FZD3, GAD2, GDF1, GRIA2, GRIK3, GRIN1, HPCA, KCNC1, KCNF1, KCNJ11, KCNQ2,
KIF1A, LHX2, LONRF2, LRRC10B, LRRC3B, LRRTM3, LY6H, MAPK4, MAPK8IP2, MAPT, MSI1, NCAN, NGRN, NKAIN1, NOVA1, NPAS3, NSG2, NXPH1, PCDH19, PCDH8, POU3F2, PRR36, PTPRT, RBFOX1, REEP1,
RIIAD1, RIMKLA, RIMS4, SCN3B, SCRT1, SEPTIN3, SNAP91, SOX1, SOX2, SP9, SPTBN4, SRCIN1, STMN4, SYT4, TBR1, TMEM178B, TMEM179, TMEM59L, TTBK1, UBE2QL1, UNC79, VSTM2A, VWA5B2, WIPF3, WNK2,
ZDHHC22
